Organism: Gallus gallus
Source: Gene Ontology annotations
Aspect: molecular function
Further genes annotated only to more specific terms: 639
Evidence codes: IBA biological aspect of ancestor; IDA direct assay; IEA electronic annotation; IMP mutant phenotype; ISS sequence or structural similarity

Genes annotated directly (10):
- A0A8V0ZQH1: contributes to, IEA
- CEBPB (CCAAT/enhancer binding protein beta): enables, IDA PMID:18195047
- FOXN4 (forkhead box N4): enables, IBA; IEA
- GATA3 (GATA binding protein 3): enables, ISS; IEA
- GATA5 (GATA binding protein 5): enables, IMP PMID:15329343; IEA
- HMGB2 (high mobility group box 2): enables, ISS; IEA
- RXRG (retinoid X receptor gamma): enables, IDA PMID:11005856; IDA PMID:11518807
- SMAD3 (SMAD family member 3): enables, ISS
- SOX9 (SRY-box 9): enables, IDA PMID:9858536; IEA
- YY2 (YY2 transcription factor): enables, IMP PMID:15329343; IEA

Genes annotated directly: enables, IBA (6):
- ELL2 (elongation factor for RNA polymerase II 2)
- FOXN2 (forkhead box N2)
- ISL1 (ISL LIM homeobox 1)
- ISL2 (ISL LIM homeobox 2)
- JMJD8 (jumonji domain containing 8)
- OCLN (occludin)

Genes annotated directly: enables, IEA (38):
AHR1A, ARNT, ATF2, CTCF, E2F1, E2F2, E2F3, E2F7, E2F8, HEY1, HIF1A, HNF1B, HOXD13, IRF4, LHX1, MIXL1, MSX1, MYOD1, MYOG, NFKB1, NFKBIZ, NKX2-2, NR1D2, PAX2, RAD21,
SMC3, SOX11, SOX8, SP3, SRF, TBX19, TFCP2, TIPARP, TWIST1, UHRF1, ZBTB7B, ZNF395, ZNF516

GO term: cis-regulatory region sequence-specific DNA binding
Binding to a specific upstream regulatory DNA sequence (transcription factor recognition sequence or binding site, located in cis relative to the transcription start site (i.e., on the same strand of DNA) of a gene transcribed by some RNA polymerase. Cis-regulatory sites are often referred to as a sequence motifs, enhancers, or silencers.
Identifier: GO:0000987
Parent terms: is a transcription cis-regulatory region binding
Child terms with annotated genes: RNA polymerase II cis-regulatory region sequence-specific DNA binding (673); RNA polymerase III cis-regulatory region sequence-specific DNA binding (8)
